# response to camptothecin

Organism: Drosophila melanogaster
Source: Gene Ontology annotations
Aspect: biological process
Evidence codes: IMP mutant phenotype

Any process that results in a change in state or activity of a cell or an organism (in terms of movement, secretion, enzyme production, gene expression, etc.) as a result of a camptothecin stimulus.

Genes annotated directly (2):
- Cyp6d2 (Cytochrome P450 6d2): involved in, IMP PMID:23316441
- Brca2 (BRCA2, DNA repair associated): involved in, IMP PMID:23316441

Identifier: GO:1901563
Synonyms: response to CPT
Parent terms: is a response to alkaloid; is a response to alcohol
